mir-379
Homo sapiens, miEAA, miRBase Family precursor

microRNAs (5):
hsa-mir-380, hsa-mir-379, hsa-mir-1197, hsa-mir-411, hsa-mir-758
